Gene list: 18308945-Table4
Species: Homo sapiens
Database: Harmonizome dataset GeneSigDB Published Gene Signatures
Study: PMID:18308945
Link: http://genesigdb.org/genesigdb/signaturedetail.jsp?signatureId=18308945-Table4
Set type: PubMedID
Association: gene-PubMedID associations by PubMedID of publication reporting gene signature
Measurement: association by data aggregation

Genes (112):
ZNF135, TBL1XR1, EPDR1, PAPSS1, LAPTM4B, ZNF70, PHGDH, DUT, DSCC1, MNS1, ANKRD10, SERPING1, ANGPT1, GSTM1, UTP20, PKP4, CHCHD3, NAP1L3, PRDM16, SELENOP, FZD7, SV2A, MEST, ZNF85, NUCKS1,
TSPYL5, LRP6, EIF4E, AHI1, TP53BP1, GOPC, NEK1, NDN, CLGN, PTPN11, NAP1L5, ZNF605, PNN, DVL3, SMAD5, TSC22D1, TRO, NRIP1, PHYH, RTL6, DHFR, EHBP1, TIMP3, GPAM, ACY1,
PDE1A, CD200, TSLIG3A, ZNF788P, ADGRA3, CHD9, DRC8, OBSL1, CUTA, EPM2AIP1, ZNF410, PKD2, RBBP8, AIG1, IFT81, ALDH18A1, CXXC5, ZNF280C, ZMIZ1, ROBO1, ELN, BAALC, PLEKHA5, DPY19L3, BEX1,
BBX, CMTM4, PBX1, CCDC34, TPR, CRISPLD1, SLC2A10, ZNF667, MEIS1, MAGED4, HSPD1, RXYLT1, ZNF334, GOLGB1, PAICS, MICU3, NENF, PIGF, TMEM9, NSD2, RHOBTB3, BIVM, SPAG9, ZMYM4, KDM5B,
SEH1L, RBPJ, PPIL4, LGALS3BP, B3GALNT1, HELLS, ZNF326, GSTA4, CEP70, MMUT, ATP2C1, MBOAT2
